# FAHFA hydrolase activity

Organism: Drosophila melanogaster
Source: Gene Ontology annotations
Aspect: molecular function
Evidence codes: ISS sequence or structural similarity

Catalysis of the hydrolysis of the ester bond in a fatty acid ester of a hydroxy fatty acid (FAHFA), yielding a free fatty acid and a hydroxy fatty acid. FAHFAs are a class of endogenous bioactive signaling lipids in which a fatty acid is esterified to a hydroxyl group on a second fatty acid backbone.

Genes annotated directly (3):
- CG11601 (uncharacterized protein): enables, ISS
- CG3625 (uncharacterized protein): enables, ISS
- CG6149 (uncharacterized protein): enables, ISS

Identifier: GO:0120573
Synonyms: fatty-acid ester of hydroxy-fatty-acid hydrolase activity
Parent terms: is a carboxylic ester hydrolase activity
